microRNA set: GAAACUG
Species: Arabidopsis thaliana
Database: miEAA, miRBase Seed family mature

microRNAs (1):
- ath-miR401
